# digestive tract development (GO:0048565)

Organism: Caenorhabditis elegans
Source: WormEnrichr library GO Biological Process 2018
Set type: genes annotated to a Gene Ontology biological process

Genes (18):
dsh-2, egl-15, egl-18, elt-1, elt-2, elt-4, elt-6, elt-7, end-1, end-3, eps-8, lin-59, rsa-2, skn-1, sup-36, sys-1, vang-1, vps-16
